# oxycodone pharmacodynamics pathway

Organism: Rattus norvegicus
Source: Rat Genome Database Pathway Ontology annotations
Evidence codes: ISO sequence orthology

The pathway of oxycodone-target interaction and of the biochemical or physiological responses to drug. It is thought to act on different opioid receptors in different situations. Genetic variations can cause differences in the response of the organism to the drug.

Genes annotated directly: ISO from SMPDB (30):
Adra1a, Atp1a1, Atp1a2, Atp1a3, Atp1a4, Atp1b1, Atp1b2, Atp1b3, Atp1b4, Cacna1a, Cacna2d2, Cacnb1, Chrna4, Chrnb2, Drd1, Fxyd2, Grin1, Grin2a, Grin3a, Htr1a, Kcnd2, Kcnip2, Oprm1, Pcsk2, Pomc,
Scn10a, Scn1b, Slc6a2, Slc6a3, Slc6a4

Identifier: PW:0002446
Parent terms: is a oxycodone drug pathway
